perinuclear endoplasmic reticulum membrane
Candida albicans SC5314, Gene Ontology annotations

The membrane of the perinuclear endoplasmic reticulum, which is the portion of endoplasmic reticulum, the intracellular network of tubules and cisternae, that occurs near the nucleus.

Identifier: GO:1990578
Synonyms: perinuclear ER membrane
Parent terms: is a organelle membrane; part of endoplasmic reticulum membrane; part of perinuclear endoplasmic reticulum
Aspect: cellular component
Evidence codes: IEA electronic annotation

Genes annotated directly (2):
- CAALFM_C600890WA (uncharacterized protein): located in, IEA
- CWH43 (Cwh43p): located in, IEA
